Organism: Homo sapiens
Source: DSigDB
Evidence: Therapeutic Target Database

Inhibitor (4):
AVPR1A AVPR2 OXTR AVPR1B

Antagonist (1):
AVPR1B

Drug s (1):
AVPR1B

Compound: Nelivaptan
